heart disease (part 1 of 2)
Mus musculus, Alliance of Genome Resources disease annotations

A cardiovascular system disease that involves the heart.

Identifier: DOID:114
Synonyms: cardiac disease; cardiac diseases; heart diseases
Parent terms: is a thoracic disease; is a cardiovascular system disease
Child terms with annotated genes: hereditary systemic amyloidosis 1 (1); cardiomyopathy (738); endocardium disease (19); pericardium disease (2); chronic atrial and intestinal dysrhythmia (1); FICUS syndrome (1); GM1 gangliosidosis type 1 (1); immunoglobulin light chain amyloidosis (4); agenesis of corpus callosum, cardiac, ocular, and genital syndrome (1); lethal congenital glycogen storage disease of heart (3); heart conduction disease (133); endocarditis (1); hypertensive heart disease (1); cystic echinococcosis (6); congenital heart disease (457); heart valve disease (297); congestive heart failure (285); Cardiac Arrhythmias (119); Cardiomegaly (289); Ventricular Outflow Obstruction (227); Myocardial Ischemia (513); heart aneurysm (2); toxocariasis (1)
Further genes annotated only to more specific terms: 1244
Evidence codes: IEA electronic annotation; TAS traceable author statement

Associated genes (500):
- A2m: marker via orthology, IEA based on A2M (Hsa) | implicated via orthology, IEA based on A2m (Rno)
- Abcc9 (ATP-binding cassette, sub-family C member 9): marker via orthology, IEA based on Abcc9 (Rno)
- Acacb (acetyl-Coenzyme A carboxylase beta): marker via orthology, IEA based on Acacb (Rno)
- Ace: implicated via orthology, IEA based on ACE (Hsa); IEA based on ACE (Hsa), Ace (Rno) | marker via orthology, IEA based on Ace (Rno)
- Ace2: implicated via orthology, IEA based on ACE2 (Hsa) | marker via orthology, IEA based on Ace2 (Rno)
- Acot2: marker via orthology, IEA based on Acot2 (Rno)
- Acta1: marker via orthology, IEA based on Acta1 (Rno)
- Acvr1b: marker via orthology, IEA based on Acvr1b (Rno)
- Ada: marker via orthology, IEA based on ADA (Hsa)
- Adam17: marker via orthology, IEA based on Adam17 (Rno)
- Adamts13: marker via orthology, IEA based on ADAMTS13 (Hsa)
- Adipoq: marker via orthology, IEA based on ADIPOQ (Hsa)
- Adm: implicated via orthology, IEA based on Adm (Rno) | marker via orthology, IEA based on ADM (Hsa)
- Adora1: implicated via orthology, IEA based on Adora1 (Rno)
- Adrb1: implicated via orthology, IEA based on ADRB1 (Hsa), Adrb1 (Rno) | marker via orthology, IEA based on ADRB1 (Hsa)
- Adrb2: implicated via orthology, IEA based on ADRB2 (Hsa)
- Adrb3: implicated via orthology, IEA based on ADRB3 (Hsa)
- Ager: marker via orthology, IEA based on AGER (Hsa); IEA based on AGER (Hsa), Ager (Rno) | implicated via orthology, IEA based on AGER (Hsa)
- Agt (angiotensinogen): implicated via orthology, IEA based on Agt (Rno)
- Agtr1a: implicated via orthology, IEA based on AGTR1 (Hsa); IEA based on AGTR1 (Hsa), Agtr1a (Rno) | marker via orthology, IEA based on Agtr1a (Rno)
- Agtr1b: marker via orthology, IEA based on Agtr1b (Rno) | implicated via orthology, IEA based on AGTR1 (Hsa)
- Agtrap: marker via orthology, IEA based on Agtrap (Rno)
- Agxt2: implicated via orthology, IEA based on AGXT2 (Hsa)
- Ahr: marker via orthology, IEA based on Ahr (Rno)
- Akap5: implicated via orthology, IEA based on AKAP5 (Hsa)
- Akr1b1: implicated via orthology, IEA based on Akr1b1 (Rno)
- Akt1: implicated via orthology, IEA based on Akt1 (Rno)
- Alb: marker via orthology, IEA based on ALB (Hsa)
- Aldh2: marker via orthology, IEA based on Aldh2 (Rno)
- Ampd1: implicated via orthology, IEA based on AMPD1 (Hsa)
- Ank2: implicated via orthology, IEA based on ANK2 (Hsa)
- Ankrd1: implicated via orthology, IEA based on Ankrd1 (Rno)
- Anxa2: marker via orthology, IEA based on Anxa2 (Rno)
- Anxa5: marker via orthology, IEA based on Anxa5 (Rno)
- Apln: marker via orthology, IEA based on Apln (Rno)
- Apoa4: implicated via orthology, IEA based on APOA4 (Hsa)
- Apob: implicated via orthology, IEA based on APOB (Hsa)
- Apoc2 (apolipoprotein C2): implicated via orthology, IEA based on APOC2 (Hsa)
- Apoc2l (apolipoprotein C2 like): implicated via orthology, IEA based on APOC2 (Hsa)
- Apoc3: implicated via orthology, IEA based on APOC3 (Hsa)
- Apoe (apolipoprotein E): implicated via orthology, IEA based on APOE (Hsa)
- Arnt: marker via orthology, IEA based on Arnt (Rno)
- Atf3 (activating transcription factor 3): implicated via orthology, IEA based on ATF3 (Hsa)
- Atg16l1: marker via orthology, IEA based on Atg16l1 (Rno)
- Atg5: marker via orthology, IEA based on Atg5 (Rno)
- Atp1a2: implicated via orthology, IEA based on Atp1a2 (Rno)
- Atp2a1: implicated via orthology, IEA based on SERCA (Dme)
- Atp2a2: marker via orthology, IEA based on Atp2a2 (Rno) | implicated via orthology, IEA based on Atp2a2 (Rno), SERCA (Dme)
- Atp2a3 (ATPase, Ca++ transporting, ubiquitous): implicated via orthology, IEA based on SERCA (Dme)
- Atp5f1d: marker via orthology, IEA based on Atp5f1d (Rno)
- Atp5pf (ATP synthase peripheral stalk subunit F6): marker via orthology, IEA based on Atp5pf (Rno)
- Avpr1a: implicated via orthology, IEA based on Avpr1a (Rno)
- b2b1714Clo: implicated, TAS (b2b1714Clo)
- b2b1723Clo: implicated, TAS (b2b1723Clo)
- b2b227.2Clo: implicated, TAS (b2b227.2Clo)
- b2b227Clo: implicated, TAS (b2b227Clo)
- b2b904.2Clo: implicated, TAS (b2b904.2Clo)
- b2b904Clo: implicated, TAS (b2b904Clo)
- Bad: implicated via orthology, IEA based on Bad (Rno)
- Bak1: implicated via orthology, IEA based on Bak1 (Rno)
- Bax: marker via orthology, IEA based on Bax (Rno)
- Bcl2: marker via orthology, IEA based on Bcl2 (Rno)
- Bdkrb1 (bradykinin receptor, beta 1): marker via orthology, IEA based on Bdkrb1 (Rno)
- Bdkrb2: marker via orthology, IEA based on Bdkrb2 (Rno)
- Becn1: marker via orthology, IEA based on Becn1 (Rno)
- Bmp10: marker via orthology, IEA based on Bmp10 (Rno)
- Ca9: marker via orthology, IEA based on Ca9 (Rno)
- Cacna1g (calcium channel, voltage-dependent, T type, alpha 1G subunit): marker via orthology, IEA based on Cacna1g (Rno)
- Cacna2d2 (calcium channel, voltage-dependent, alpha 2/delta subunit 2): implicated via orthology, IEA based on Cacna2d2 (Rno) | marker via orthology, IEA based on CACNA2D2 (Hsa), Cacna2d2 (Rno)
- Camk2d: marker via orthology, IEA based on Camk2d (Rno)
- Casp12: marker via orthology, IEA based on Casp12 (Rno)
- Casp3: marker via orthology, IEA based on Casp3 (Rno)
- Casp8: marker via orthology, IEA based on Casp8 (Rno)
- Casp9: marker via orthology, IEA based on Casp9 (Rno)
- Cat: marker via orthology, IEA based on Cat (Rno)
- Cav1: marker via orthology, IEA based on Cav1 (Rno)
- Ccl2: marker via orthology, IEA based on Ccl2 (Rno)
- Ccn1: implicated via orthology, IEA based on CCN1 (Hsa)
- Ccn2: implicated via orthology, IEA based on Ccn2 (Rno)
- Ccnd2: marker via orthology, IEA based on Ccnd2 (Rno)
- Ccr5: implicated via orthology, IEA based on CCR5 (Hsa)
- Cd14: marker via orthology, IEA based on CD14 (Hsa)
- Cd247: implicated via orthology, IEA based on Cd247 (Rno)
- Cd36: implicated via orthology, IEA based on CD36 (Hsa); IEA based on Cd36 (Rno) | marker via orthology, IEA based on CD36 (Hsa), Cd36 (Rno)
- Cd38: implicated via orthology, IEA based on Cd38 (Rno)
- Cd40: implicated via orthology, IEA based on CD40 (Hsa), Cd40 (Rno)
- Cd40lg: marker via orthology, IEA based on CD40LG (Hsa), Cd40lg (Rno) | implicated via orthology, IEA based on Cd40lg (Rno)
- Cd44: marker via orthology, IEA based on Cd44 (Rno)
- Cdh5: marker via orthology, IEA based on Cdh5 (Rno)
- Cdkn1b: marker via orthology, IEA based on Cdkn1b (Rno)
- Cma1: implicated via orthology, IEA based on CMA1 (Hsa)
- Cnot1: implicated via orthology, IEA based on Not1 (Dme)
- Cnot4: implicated via orthology, IEA based on Cnot4 (Dme)
- Cnot6 (CCR4-NOT transcription complex, subunit 6): implicated via orthology, IEA based on twin (Dme)
- Cnot6l: implicated via orthology, IEA based on twin (Dme)
- Cnot7: implicated via orthology, IEA based on Pop2 (Dme)
- Cnot8 (CCR4-NOT transcription complex, subunit 8): implicated via orthology, IEA based on Pop2 (Dme)
- Col1a1: implicated via orthology, IEA based on Col1a1 (Rno)
- Col3a1 (collagen, type III, alpha 1): marker via orthology, IEA based on Col3a1 (Rno)
- Coq7: marker via orthology, IEA based on Coq7 (Rno)
- Corin: implicated via orthology, IEA based on CORIN (Hsa) | marker via orthology, IEA based on Corin (Rno)
- Cox5b: marker via orthology, IEA based on Cox5b (Rno)
- Cp: marker via orthology, IEA based on Cp (Rno)
- Cpb2: implicated via orthology, IEA based on CPB2 (Hsa)
- Cpt1a (carnitine palmitoyltransferase 1a, liver): marker via orthology, IEA based on Cpt1a (Rno)
- Crem: implicated via orthology, IEA based on CREM (Hsa)
- Crhr2: marker via orthology, IEA based on Crhr2 (Rno)
- Crp: implicated via orthology, IEA based on CRP (Hsa) | marker via orthology, IEA based on CRP (Hsa), Crp (Rno)
- Cryab: implicated via orthology, IEA based on Cryab (Rno)
- Cs: implicated via orthology, IEA based on Cs (Rno)
- Csf3: implicated via orthology, IEA based on CSF3 (Hsa)
- Csl: implicated via orthology, IEA based on Cs (Rno)
- Csrp3 (cysteine and glycine-rich protein 3): marker via orthology, IEA based on Csrp3 (Rno)
- Ctf1: marker via orthology, IEA based on CTF1 (Hsa)
- Ctnnd1: marker via orthology, IEA based on Ctnnd1 (Rno)
- Cx3cr1: implicated via orthology, IEA based on CX3CR1 (Hsa)
- Cxcr4: implicated via orthology, IEA based on Cxcr4 (Rno)
- Cyba: implicated via orthology, IEA based on CYBA (Hsa)
- Cyp11a1 (cytochrome P450, family 11, subfamily a, polypeptide 1): marker via orthology, IEA based on Cyp11a1 (Rno)
- Cyp11b1: implicated via orthology, IEA based on CYP11B2 (Hsa) | marker via orthology, IEA based on Cyp11b1 (Rno)
- Cyp11b2: implicated via orthology, IEA based on CYP11B2 (Hsa), Cyp11b2 (Rno)
- Cyp1a1: marker via orthology, IEA based on Cyp1a1 (Rno)
- Cyp1b1: implicated via orthology, IEA based on Cyp1b1 (Rno)
- Cyp2c29: implicated via orthology, IEA based on CYP2C19 (Hsa)
- Cyp2c37: implicated via orthology, IEA based on CYP2C19 (Hsa)
- Cyp2c38 (cytochrome P450, family 2, subfamily c, polypeptide 38): implicated via orthology, IEA based on CYP2C19 (Hsa)
- Cyp2c39: implicated via orthology, IEA based on CYP2C19 (Hsa)
- Cyp2c50: implicated via orthology, IEA based on CYP2C19 (Hsa)
- Cyp2j11: implicated via orthology, IEA based on CYP2J2 (Hsa)
- Cyp2j12: implicated via orthology, IEA based on CYP2J2 (Hsa)
- Cyp2j13: implicated via orthology, IEA based on CYP2J2 (Hsa)
- Cyp2j5: implicated via orthology, IEA based on CYP2J2 (Hsa)
- Cyp2j6: implicated via orthology, IEA based on CYP2J2 (Hsa)
- Cyp2j7: implicated via orthology, IEA based on CYP2J2 (Hsa)
- Cyp2j8: implicated via orthology, IEA based on CYP2J2 (Hsa)
- Cyp2j9: implicated via orthology, IEA based on CYP2J2 (Hsa)
- Dab2ip: implicated via orthology, IEA based on DAB2IP (Hsa)
- Dll4: marker via orthology, IEA based on Dll4 (Rno)
- Dmd: implicated via orthology, IEA based on Dmd (Rno)
- Drd2: implicated via orthology, IEA based on Drd2 (Rno)
- Dsc2: marker via orthology, IEA based on Dsc2 (Rno)
- Dsg2: marker via orthology, IEA based on Dsg2 (Rno)
- Dusp1: marker via orthology, IEA based on Dusp1 (Rno)
- Dusp5: marker via orthology, IEA based on Dusp5 (Rno)
- Dyrk1a: marker via orthology, IEA based on Dyrk1a (Rno)
- Ece1: marker via orthology, IEA based on Ece1 (Rno)
- Edn1: marker via orthology, IEA based on Edn1 (Rno)
- Ednra: marker via orthology, IEA based on EDNRA (Hsa)
- Ednrb: marker via orthology, IEA based on EDNRB (Hsa)
- Egfbp2: implicated via orthology, IEA based on KLK1 (Hsa)
- Egfr (epidermal growth factor receptor): implicated via orthology, IEA based on Egfr (Rno)
- Eif4e: implicated via orthology, IEA based on Eif4e (Rno)
- Eif4ebp1: implicated via orthology, IEA based on Eif4ebp1 (Rno)
- Eif4g1: marker via orthology, IEA based on Eif4g1 (Rno)
- Enpp1: implicated via orthology, IEA based on ENPP1 (Hsa)
- Ep300: marker via orthology, IEA based on Ep300 (Rno)
- Ephx2: implicated via orthology, IEA based on EPHX2 (Hsa)
- Erbb2: marker via orthology, IEA based on ERBB2 (Hsa)
- Errfi1: implicated via orthology, IEA based on Errfi1 (Rno)
- Esr2 (estrogen receptor 2 (beta)): implicated via orthology, IEA based on ESR2 (Hsa)
- Ezh2: marker via orthology, IEA based on Ezh2 (Rno)
- F12: marker via orthology, IEA based on F12 (Hsa)
- F13a1: implicated via orthology, IEA based on F13A1 (Hsa)
- F2: marker via orthology, IEA based on F2 (Hsa)
- F3: implicated via orthology, IEA based on F3 (Hsa)
- F5: implicated via orthology, IEA based on F5 (Hsa)
- Fads1: marker via orthology, IEA based on Fads1 (Rno)
- Fads2: marker via orthology, IEA based on Fads2 (Rno)
- Fbn1: implicated, TAS (Fbn1<tm3Rmz>) PMID:16407178 | marker via orthology, IEA based on Fbn1 (Rno)
- Fgf2 (fibroblast growth factor 2): marker via orthology, IEA based on FGF2 (Hsa), Fgf2 (Rno)
- Fkbp1b: marker via orthology, IEA based on Fkbp1b (Rno)
- Flt1: marker via orthology, IEA based on FLT1 (Hsa)
- Fn1: marker via orthology, IEA based on Fn1 (Rno)
- Foxo3: marker via orthology, IEA based on Foxo3 (Rno)
- Fto: implicated via orthology, IEA based on FTO (Hsa)
- Fxyd1: implicated via orthology, IEA based on Fxyd1 (Rno)
- Fzd2: marker via orthology, IEA based on Fzd2 (Rno)
- Gch1 (GTP cyclohydrolase 1): implicated via orthology, IEA based on GCH1 (Hsa)
- Gdf1: marker via orthology, IEA based on GDF1 (Hsa)
- Ggt1: marker via orthology, IEA based on GGT1 (Hsa)
- Gh (growth hormone): implicated via orthology, IEA based on GH1 (Hsa)
- Ghrl (ghrelin): marker via orthology, IEA based on Ghrl (Rno) | implicated via orthology, IEA based on GHRL (Hsa)
- Ghsr: marker via orthology, IEA based on Ghsr (Rno)
- Gja1: marker via orthology, IEA based on Gja1 (Rno)
- Glul: implicated via orthology, IEA based on GLUL (Hsa)
- Gnai2: implicated via orthology, IEA based on Gnai2 (Rno)
- Gp1ba: implicated via orthology, IEA based on GP1BA (Hsa)
- Gp6 (glycoprotein 6 platelet): marker via orthology, IEA based on GP6 (Hsa)
- Gpi1: implicated via orthology, IEA based on Pgi (Dme)
- Gpt: marker via orthology, IEA based on Gpt (Rno)
- Gpx1: marker via orthology, IEA based on GPX1 (Hsa)
- Gpx3: marker via orthology, IEA based on GPX3 (Hsa), Gpx3 (Rno)
- Gpx4: marker via orthology, IEA based on GPX4 (Hsa)
- Grk2: marker via orthology, IEA based on GRK2 (Hsa), Grk2 (Rno) | implicated via orthology, IEA based on Grk2 (Rno)
- Grk3 (G protein-coupled receptor kinase 3): marker via orthology, IEA based on Grk3 (Rno)
- Gsk3b: implicated via orthology, IEA based on Gsk3b (Rno)
- Gsn: marker via orthology, IEA based on Gsn (Rno)
- Gsr (glutathione reductase): marker via orthology, IEA based on Gsr (Rno)
- Gstm2: marker via orthology, IEA based on Gstm2 (Rno)
- Gstm3: marker via orthology, IEA based on Gstm3 (Rno)
- H19: marker via orthology, IEA based on H19 (Hsa)
- Hamp: marker via orthology, IEA based on Hamp (Rno)
- Hamp2: marker via orthology, IEA based on Hamp (Rno)
- Hand1: marker via orthology, IEA based on Hand1 (Rno)
- Hand2: marker via orthology, IEA based on Hand2 (Rno)
- Has1: marker via orthology, IEA based on Has1 (Rno)
- Has2: marker via orthology, IEA based on Has2 (Rno)
- Hcn2: marker via orthology, IEA based on Hcn2 (Rno)
- Hcn4: marker via orthology, IEA based on Hcn4 (Rno)
- Hdac1: marker via orthology, IEA based on Hdac1 (Rno)
- Hdac5: marker via orthology, IEA based on Hdac5 (Rno)
- Hdac8: marker via orthology, IEA based on Hdac8 (Rno)
- Hfe: implicated via orthology, IEA based on HFE (Hsa)
- Hif1a (hypoxia inducible factor 1, alpha subunit): marker via orthology, IEA based on Hif1a (Rno)
- Hmgb1: implicated via orthology, IEA based on HMGB1 (Hsa)
- Hmgcr: implicated via orthology, IEA based on HMGCR (Hsa)
- Hmox1 (heme oxygenase 1): marker via orthology, IEA based on HMOX1 (Hsa), Hmox1 (Rno) | implicated via orthology, IEA based on HMOX1 (Hsa)
- Hp (haptoglobin): marker via orthology, IEA based on HP (Hsa)
- Hras: implicated via orthology, IEA based on Ras85D (Dme)
- Hsd11b1: implicated via orthology, IEA based on HSD11B1 (Hsa)
- Hsf1: implicated via orthology, IEA based on Hsf1 (Rno)
- Hspa1a: implicated via orthology, IEA based on HSPA1A (Hsa)
- Hspb7 (heat shock protein family B (small) member 7): implicated via orthology, IEA based on hspb7 (Dre)
- Hspd1: marker via orthology, IEA based on Hspd1 (Rno) | implicated via orthology, IEA based on HSPD1 (Hsa)
- Igf1: marker via orthology, IEA based on Igf1 (Rno); IEA based on IGF1 (Hsa) | implicated via orthology, IEA based on IGF1 (Hsa), Igf1 (Rno)
- Igf1r: implicated via orthology, IEA based on Igf1r (Rno)
- Igfals: implicated via orthology, IEA based on IGFALS (Hsa)
- Igfbp3: implicated via orthology, IEA based on IGFBP3 (Hsa)
- Igfbp5: implicated via orthology, IEA based on IGFBP5 (Hsa)
- Il18: implicated via orthology, IEA based on Il18 (Rno)
- Il1b: marker via orthology, IEA based on Il1b (Rno) | implicated via orthology, IEA based on IL1B (Hsa)
- Il33: implicated via orthology, IEA based on Il33 (Rno)
- Il6 (interleukin 6): marker via orthology, IEA based on IL6 (Hsa), Il6 (Rno)
- Irf8 (interferon regulatory factor 8): implicated via orthology, IEA based on IRF8 (Hsa)
- Itga2: implicated via orthology, IEA based on ITGA2 (Hsa)
- Itga3: marker via orthology, IEA based on Itga3 (Rno)
- Itgam: marker via orthology, IEA based on ITGAM (Hsa)
- Itgav: implicated via orthology, IEA based on ITGAV (Hsa)
- Itgb3: implicated via orthology, IEA based on ITGB3 (Hsa)
- Jak2: marker via orthology, IEA based on Jak2 (Rno)
- Jun (Jun proto-oncogene, AP-1 transcription factor subunit): marker via orthology, IEA based on Jun (Rno)
- Jup: implicated via orthology, IEA based on JUP (Hsa)
- Kat2b: implicated via orthology, IEA based on KAT2B (Hsa)
- Kat8: implicated via orthology, IEA based on KAT8 (Hsa)
- Kcna5: implicated via orthology, IEA based on Kcna5 (Rno)
- Kcne1: marker via orthology, IEA based on Kcne1 (Rno)
